Organism: Homo sapiens
Source: ChEA3 tissue library, lymphatic
Content: genes co-expressed with the factor in samples of this tissue

Co-expressed genes (300):
ZNF66, ZNF100, ZNF826P, ZNF714, GPALPP1, ZNF737, ZNF660, ZNF253, ZNF268, MIS18BP1, CENPC, DCLRE1C, ESCO1, SLC60A2, KRABD5, ZKSCAN3, ZNF527, ZNF880, L2HGDH, ZNF674, ARL17B, QRSL1, TMEM68, SPICE1, MTBP,
VTI1A, C17orf75, GS1-124K5.2, ZNF790, ZNF606, PDE12, RP11-1264N5.1, PACC1, CEP135, ZCCHC4, TMEM78, XKR9, CTD-2542C24.2, ORC4, NCOA3, PPIP5K2, ZNF350, IREB2, PCDHA9, RAD51B, IARS2P1, ZNF827, TCEANC2, ZNF708, PCDHGA8,
DDX50P1, AC016712.1, CTC-281F24.3, ZNF85, FBXO22, ZNF738, ZNF141, XRCC2, TUT4, ZNF678, THOC2, SANBR, WBP2NL, RIPPLY3, CACNG8, ZNF285, ZNF321P, ZNF793, CFAP97D1, CTD-2179L22.1, SPINK9, HTN3, CATSPER2P1, SLC37A1, CRYBB2P1,
ZNF776, ATF7IP, RP11-307A17.2, GUF1, BRCA2, SCAF11, ZNF682, ZNF396, SRFBP1, SUV39H2, ZNF221, ZNF730, CNTRL, PPP5D1P, ZNF430, ZNF33A, C2CD3, POU5F2, UQCRHL, TBCK, NBR2, ZNF493, SPC25, STRBP, ORAI2,
N4BP2, LRRC34, RP11-722G7.1, ODCP, ZNF121, AC109486.1, ZNF16, FNDC9, ZNF91, RP11-231P20.2, SLC24A2, ACBD7, AC141586.5, ZNF257, AFF3, RNFT2, C2orf81, GPATCH2, FAM221A, WDR76, RP11-454F8.2, LINC02898, ZNF568, ZNF644, GMEB1,
SLC28A2, AC005281.1, NEMF, TRIM59, TSSC2, MED17, SHPRH, RP11-444E17.6, EPS15L1, POLH, ZNF585A, HDIP1, VWA5B1, KLC3, ZGRF1, KBTBD6, P2RX5-TAX1BP3, PDE6A, RBL1, ZNF836, C2orf68, CA6, CTD-2561J22.2, RPS20P22, ETF1P2,
MTFMT, ZNF7, RHBDD1, RP11-809N15.3, LRRC19, EXOG, C4orf36, ZNF320, MS4A10, PBRM1, CFAP418, GPR82, GUSBP5, DOP1B, ZNF544, ZNF432, TRAPPC11, ZNF233, SAG, RP11-111M22.2, RP11-503N18.5, MAB21L3, TRIM34, ANKRD44, TMEM182,
YWHAQP5, ATP9B, ZNF615, SP100, CYSLTR1, ZNF492, FOXL2NB, PTER, ZSCAN12, RP4-682C21.2, NOS1, LRRC57, MORN1, ZNF528, SINHCAF, MEIOC, MORC3, ZNF506, ARL17A, SLC3A1, MMS22L, RP11-346I3.2, PHIP, CPAP, RHBG,
ATF7IP2, METTL21A, CEP44, NME6, RP11-362F19.2, RAD54L2, PRR27, PLA2G4D, OR7E94P, PLA2G2C, ZNF573, SPG11, AC092881.1, RRP8, PCDHGA6, ZNF234, CYP4F8, DEPDC5, ZSCAN25, TRMT10B, ZNF480, PPIAL4G, NAA25, PPM1K, MPV17L,
LYRM7, TRDMT1, ZNF567, RNGTT, GPR18, ZNF107, SP4, ZNF626, GLRA3, KCNV1, NPIPB9, CDC40, TYW5, BLOC1S6, CEP97, WDPCP, BRCA1, CTD-2062A1.2, RP4-814D15.1, EFCAB5, RAD9B, ORC6, KRR1, RP11-2J18.1, PGBD2,
BRIP1, PPHLN1, MED28, FANCM, ATP2B1, ZNF136, STAG3L2, TAMM41, PCDHGA5, FIRRM, ZNF138, ZNF407, TMEM154, ACTR3C, DMXL1, VPS13B, RPL32P1, ATAD5, BCAS4, LINC02210, ZNF440, ZNF418, SBNO1, EIF4E, ZNF33B,
RP11-315D16.2, RP11-804M7.1, XIAP, RP11-102M11.1, RP11-270M14.1, PAAF1, RHD, MRPL42, ZNF681, ZNF207, RPS6P20, PRORP, MRPS17P1, ZNF546, KHDC1, KCNA7, ICOSLG, ABHD18, LMX1B, SPDYE8, SPDYE10, SIKE1, FRG1BP, WDR17, SPDYE9

Transcription factor: ZNF726 (zinc finger protein 726)
